Dystrophin (DMD)
Therapeutic Target Database, clinical trial target

Gene: DMD
Synonyms: Dystrophin
Class: Dystrophin protein
Function: Anchors the extracellular matrix to the cytoskeleton via F-actin. Ligand for dystroglycan. Component of the dystrophin-associated glycoprotein complex which accumulates at the neuromuscular junction (NMJ) and at a variety of synapses in the peripheral and central nervous systems and has a structural function in stabilizing the sarcolemma. Also implicated in signaling events and synaptic transmission.

Drugs by highest clinical status
Phase 3: Fordadistrogene movaparvovec
Phase 2/3: WVE-210201 (modulator)
Phase 2: SRP-9001
Phase 1: MyoDys (modulator); Biostrophin (modulator)
